# growing cell tip

Organism: Caenorhabditis elegans
Source: Gene Ontology annotations
Aspect: cellular component
Evidence codes: IDA direct assay

The region at either end of the longest axis of a cylindrical or elongated cell, where polarized growth occurs.

Genes annotated directly (1):
- ccm-3 (Programmed cell death protein 10 homolog): located in, IDA PMID:25743393

Identifier: GO:0035838
Synonyms: growing cell end
Parent terms: is a site of polarized growth; is a cell tip
